ATM (ATM serine/threonine kinase)
Homo sapiens, RegNetwork

Targets (61):
TP53, TNFRSF10B, FAS, AP1B1, AP3B2, EIF4EBP1, MDM2, PCNA, XPA, E2F1, SP1, PRKDC, PBK, SLC2A1, VEGFA, SMC1A, FANCD2, NBN, AATF, KAT5, ATM, CREB1, TOPBP1, RAD17, BCL2,
BAX, MTF1, TERF1, MCL1, PVR, AP2B1, MDC1, TP53BP1, WRN, KLRK1, TREX1, GADD45A, CFLAR, DUSP1, CHEK2, PMAIP1, XRCC5, TIPARP, RBBP8, FOXM1, CHEK1, EEF1E1, DCLRE1C, BRCA1, RHEB,
H2AX, CDKN1A, APLF, ABL1, RAD9A, MDM4, IGF1R, RAD51, PEX5, MRE11, STK11
